Glutamatergic Synapse (GO:0098978)
Homo sapiens, Enrichr library GO Cellular Component 2026

Set type: genes annotated to a Gene Ontology cellular component
Resource: http://www.geneontology.org/

Genes (122):
- ABR (ABR activator of RhoGEF and GTPase)
- ACTB (actin beta)
- ACTBL2 (actin beta like 2)
- ACTN1 (actinin alpha 1)
- ADGRA1 (adhesion G protein-coupled receptor A1)
- ADGRL3 (adhesion G protein-coupled receptor L3)
- AGO2 (argonaute RISC catalytic component 2)
- AKAP9 (A-kinase anchoring protein 9)
- ANKS1B (ankyrin repeat and sterile alpha motif domain containing 1B)
- APOE (apolipoprotein E)
- APPL1 (adaptor protein, phosphotyrosine interacting with PH domain and leucine zipper 1)
- ARHGAP22 (Rho GTPase activating protein 22)
- ARHGAP32 (Rho GTPase activating protein 32)
- ARHGAP33 (Rho GTPase activating protein 33)
- ARHGAP39 (Rho GTPase activating protein 39)
- ASIC1 (acid sensing ion channel subunit 1)
- ATP2B2 (ATPase plasma membrane Ca2+ transporting 2)
- ATP2B3 (ATPase plasma membrane Ca2+ transporting 3)
- BCR (BCR activator of RhoGEF and GTPase)
- BSN (bassoon presynaptic cytomatrix protein)
- CACNG5 (calcium voltage-gated channel auxiliary subunit gamma 5)
- CADPS (calcium dependent secretion activator)
- CADPS2 (calcium dependent secretion activator 2)
- CASKIN1 (CASK interacting protein 1)
- CBLN1 (cerebellin 1 precursor)
- CDKL5 (cyclin dependent kinase like 5)
- CLASP2 (cytoplasmic linker associated protein 2)
- CLCN3 (Cl-/H+ antiporter 3)
- CNKSR2 (connector enhancer of kinase suppressor of Ras 2)
- CTTNBP2 (cortactin binding protein 2)
- DGKI (diacylglycerol kinase iota)
- DGKZ (diacylglycerol kinase zeta)
- DISC1 (DISC1 scaffold protein)
- DLGAP1 (DLG associated protein 1)
- DLGAP2 (DLG associated protein 2)
- DLGAP3 (DLG associated protein 3)
- DLGAP4 (DLG associated protein 4)
- DOCK1 (dedicator of cytokinesis 1)
- DRD2 (dopamine receptor D2)
- DYNLL2 (dynein light chain LC8-type 2)
- EFNB1 (ephrin B1)
- EFNB2 (ephrin B2)
- EFNB3 (ephrin B3)
- GRIK1 (glutamate ionotropic receptor kainate type subunit 1)
- GRIK2 (glutamate ionotropic receptor kainate type subunit 2)
- GRIK3 (glutamate ionotropic receptor kainate type subunit 3)
- GRIK4 (glutamate ionotropic receptor kainate type subunit 4)
- GRIK5 (glutamate ionotropic receptor kainate type subunit 5)
- GRIPAP1 (GRIP1 associated protein 1)
- GSK3B (glycogen synthase kinase 3 beta)
- HRAS (HRas proto-oncogene, GTPase)
- IL1RAPL1 (interleukin 1 receptor accessory protein like 1)
- IL1RAPL2 (interleukin 1 receptor accessory protein like 2)
- ITGB3 (integrin subunit beta 3)
- LIMK1 (LIM domain kinase 1)
- LRFN4 (leucine rich repeat and fibronectin type III domain containing 4)
- LRFN5 (leucine rich repeat and fibronectin type III domain containing 5)
- LRRC4 (leucine rich repeat containing 4)
- LRRC4B (leucine rich repeat containing 4B)
- LRRC4C (leucine rich repeat containing 4C)
- LRRTM3 (leucine rich repeat transmembrane neuronal 3)
- NLGN1 (neuroligin 1)
- NLGN3 (neuroligin 3)
- NLGN4X (neuroligin 4 X-linked)
- NLGN4Y (neuroligin 4 Y-linked)
- NOS1AP (nitric oxide synthase 1 adaptor protein)
- NPTX1 (neuronal pentraxin 1)
- NPTX2 (neuronal pentraxin 2)
- NPTXR (neuronal pentraxin receptor)
- NRG1 (neuregulin 1)
- NRG3 (neuregulin 3)
- NRP2 (neuropilin 2)
- NRXN1 (neurexin 1)
- OPHN1 (oligophrenin 1)
- OSBPL2 (oxysterol binding protein like 2)
- PCDH7 (protocadherin 7)
- PCDH9 (protocadherin 9)
- PCLO (piccolo presynaptic cytomatrix protein)
- PIN1 (peptidylprolyl cis/trans isomerase, NIMA-interacting 1)
- PRRT1 (proline rich transmembrane protein 1)
- PRSS12 (serine protease 12)
- PTPRD (protein tyrosine phosphatase receptor type D)
- PTPRO (protein tyrosine phosphatase receptor type O)
- RAB11A (RAB11A, member RAS oncogene family)
- RAC1 (Rac family small GTPase 1)
- RAC3 (Rac family small GTPase 3)
- RAP1A (RAP1A, member of RAS oncogene family)
- RELA (RELA proto-oncogene, NF-kB subunit)
- RHOA (ras homolog family member A)
- RHOG (ras homolog family member G)
- SEMA3A (semaphorin 3A)
- SH3GL1 (SH3 domain containing GRB2 like 1, endophilin A2)
- SH3GL2 (SH3 domain containing GRB2 like 2, endophilin A1)
- SH3GL3 (SH3 domain containing GRB2 like 3, endophilin A3)
- SHISA6 (shisa family member 6)
- SHISA7 (shisa family member 7)
- SIPA1L2 (signal induced proliferation associated 1 like 2)
- SLC4A8 (solute carrier family 4 member 8)
- SLITRK1 (SLIT and NTRK like family member 1)
- SLITRK2 (SLIT and NTRK like family member 2)
- SLITRK4 (SLIT and NTRK like family member 4)
- SNX27 (sorting nexin 27)
- SPTB (spectrin beta, erythrocytic)
- SRCIN1 (SRC kinase signaling inhibitor 1)
- SRGAP2 (SLIT-ROBO Rho GTPase activating protein 2)
- SRGAP2B (SLIT-ROBO Rho GTPase activating protein 2B)
- SRGAP2C (SLIT-ROBO Rho GTPase activating protein 2C)
- STX4 (syntaxin 4)
- SYT17 (synaptotagmin 17)
- TANC1 (tetratricopeptide repeat, ankyrin repeat and coiled-coil containing 1)
- TENM1 (teneurin transmembrane protein 1)
- TENM2 (teneurin transmembrane protein 2)
- TENM3 (teneurin transmembrane protein 3)
- TENM4 (teneurin transmembrane protein 4)
- TRAF6 (TNF receptor associated factor 6)
- TRIO (trio Rho guanine nucleotide exchange factor)
- USP6 (ubiquitin specific peptidase 6)
- VPS18 (VPS18 core subunit of CORVET and HOPS complexes)
- WNT3A (Wnt family member 3A)
- WNT5A (Wnt family member 5A)
- WNT7A (Wnt family member 7A)
- YWHAZ (tyrosine 3-monooxygenase/tryptophan 5-monooxygenase activation protein zeta)
